Organism: Caenorhabditis elegans
Source: Gene Ontology annotations
Aspect: biological process
Evidence codes: ISS sequence or structural similarity

Genes annotated directly (1):
- best-1 (Bestrophin homolog 1): involved in, ISS

GO term: glutamate secretion
The controlled release of glutamate by a cell. The glutamate is the most abundant excitatory neurotransmitter in the nervous system.
Identifier: GO:0014047
Parent terms: is a dicarboxylic acid transport; is a acidic amino acid transport; is a secretion by cell; is a nitrogen compound transport
